TG(18:4(6Z,9Z,12Z,15Z)/22:5(4Z,7Z,10Z,13Z,16Z)/20:5(5Z,8Z,11Z,14Z,17Z))
Homo sapiens, Harmonizome dataset HMDB Metabolites of Enzymes

Link: http://www.hmdb.ca/metabolites/HMDB55491
Set type: metabolite
Association: protein-metabolite associations by manual literature curation
Measurement: association by literature curation

Genes (34):
- LIPC (lipase C, hepatic type)
- MTTP (microsomal triglyceride transfer protein)
- MOGAT2 (monoacylglycerol O-acyltransferase 2)
- LIPF (lipase F, gastric type)
- P4HB (prolyl 4-hydroxylase subunit beta)
- APOC3 (apolipoprotein C3)
- PNLIP (pancreatic lipase)
- CPT2 (carnitine palmitoyltransferase 2)
- MOGAT3 (monoacylglycerol O-acyltransferase 3)
- APOA4 (apolipoprotein A4)
- MGLL (monoglyceride lipase)
- LIPA (lipase A, lysosomal acid type)
- PNLIPRP2 (pancreatic lipase related protein 2 (gene/pseudogene))
- SLC27A1 (solute carrier family 27 member 1)
- APOB (apolipoprotein B)
- CEL (carboxyl ester lipase)
- DGAT2 (diacylglycerol O-acyltransferase 2)
- APOE (apolipoprotein E)
- MOGAT1 (monoacylglycerol O-acyltransferase 1)
- LPL (lipoprotein lipase)
- DGAT1 (diacylglycerol O-acyltransferase 1)
- CETP (cholesteryl ester transfer protein)
- APOA1 (apolipoprotein A1)
- CD36 (CD36 molecule (CD36 blood group))
- LIPE (lipase E, hormone sensitive type)
- PNPLA3 (patatin like domain 3, 1-acylglycerol-3-phosphate O-acyltransferase)
- PNLIPRP1 (pancreatic lipase related protein 1)
- CPT1A (carnitine palmitoyltransferase 1A)
- PLB1 (phospholipase B1)
- APOA5 (apolipoprotein A5)
- CPT1B (carnitine palmitoyltransferase 1B)
- PNPLA4 (patatin like domain 4, phospholipase and triacylglycerol lipase)
- LIPG (lipase G, endothelial type)
- CES1 (carboxylesterase 1)
